Set: Advanced Bile Duct Carcinoma
Species: Homo sapiens
Database: Harmonizome dataset DisGeNET Gene-Disease Associations
Link: https://www.disgenet.org/browser/0/1/0/C4684880
Set type: disease
Association: gene-disease associations curated from genetic association studies
Measurement: genetic association by data aggregation from genome-wide association and other genetic association studies

Genes (19):
ABCB6 AKT1 ALK CD274 EDN1 EGFR ERBB2 KRAS MET PIK3CA PIK3CB PIK3CD PIK3CG PPP1R11 ROS1 RRM1 RRM2 SMUG1 TPI1
